Organism: Homo sapiens
Source: Harmonizome dataset Reactome Pathways 2024
Set type: pathway
Association: protein-pathway associations from curated pathways
Measurement: association by literature curation

Genes (57):
ACTB ACTG1 ADAM19 ADAM33 AFDN AGO1 AGO2 AGO3 AGO4 AMOT ANG ANGPTL4 BHLHE22 CADM1 CADM2 CADM3 CDH1 CDH10 CDH11 CDH12 CDH13 CDH15 CDH17 CDH18 CDH19
CDH2 CDH24 CDH3 CDH4 CDH5 CDH6 CDH7 CDH8 CDH9 CTNNA1 CTNNB1 CTNND1 FOXF1 HEYL HOXC8 ILF3 JUP MOV10 NECTIN1 NECTIN2 NECTIN3 NECTIN4 PRDM8 PVR SNAI1
SOX10 SP1 TNRC6A TNRC6B TNRC6C ZC3H12A ZEB2

Set: Adherens junctions interactions
Link: https://reactome.org/PathwayBrowser/#/R-HSA-418990
